# reticularis

Organism: Homo sapiens
Source: Harmonizome dataset GeneRIF Biological Term Annotations
Set type: biological term
Association: gene-biological term associations from literature-supported statements describing functions of genes
Measurement: association by literature curation

Genes (12):
CYP11A1, CYP17A1, CYP21A2, ESR1, ESR2, F2, HSD3B2, KRT14, MC2R, NR3C1, SERPINE1, SULT2A1
